# Carbon-sulfur lyases (CSLYA)

Organism: Drosophila melanogaster
Source: FlyBase gene groups

Members (4):
Cchl, Cth, Glo1, Kyat

Identifier: FBgg0000826
Parent terms: subgroup of Lyases (LYA)
